# GO0036006 cellular response to macrophage colony stimulating factor stimulus

Organism: Mus musculus
Source: miEAA, miRWalk GO mature

microRNAs (1):
- mmu-miR-155-5p
